# [heparan sulfate]-glucosamine 3-sulfotransferase activity

Organism: Macaca mulatta
Source: Gene Ontology annotations
Aspect: molecular function
Evidence codes: IBA biological aspect of ancestor; IEA electronic annotation

Catalysis of the reaction: alpha-D-glucosaminyl-[heparan sulfate](n) + 3'-phosphoadenylyl sulfate = 3-sulfo-alpha-D-glucosaminyl-[heparan sulfate](n) + adenosine 3',5'-bisphosphate + H+.

Genes annotated directly: enables, IBA; IEA (7):
HS3ST1, HS3ST2, HS3ST3A1, HS3ST4, HS3ST5, HS3ST6, LOC114673061

Identifier: GO:0008467
Parent terms: is a heparan sulfate sulfotransferase activity
